microRNA set: dendrite terminus
Species: Homo sapiens
Database: miEAA, miRPathDB GO Cellular component mature

microRNAs (1):
hsa-miR-484
